# FER (FER tyrosine kinase)

Organism: Homo sapiens
Source: KEA3, STRING.bind library
Content: physical partners from STRING

Interacting proteins (33):
- A1BG-AS1 (A1BG antisense RNA 1)
- BIRC6 (baculoviral IAP repeat containing 6)
- BUB1B-PAK6 (BUB1B-PAK6 readthrough)
- CASK (calcium/calmodulin dependent serine protein kinase)
- CDC42 (cell division cycle 42)
- CDH2 (cadherin 2)
- CTNNA1 (catenin alpha 1)
- CTNNB1 (catenin beta 1)
- CTNND1 (catenin delta 1)
- DLG5 (discs large MAGUK scaffold protein 5)
- FRK (fyn related Src family tyrosine kinase)
- FYN (FYN proto-oncogene, Src family tyrosine kinase)
- GRID2IP (Grid2 interacting protein)
- HSP90AA1 (heat shock protein 90 alpha family class A member 1)
- HSP90AB1 (heat shock protein 90 alpha family class B member 1)
- IGDCC3 (immunoglobulin superfamily DCC subclass member 3)
- KIT (KIT proto-oncogene, receptor tyrosine kinase)
- LNX1 (ligand of numb-protein X 1)
- MAGI3 (membrane associated guanylate kinase, WW and PDZ domain containing 3)
- PAK1 (p21 (RAC1) activated kinase 1)
- PAK2 (p21 (RAC1) activated kinase 2)
- PAK3 (p21 (RAC1) activated kinase 3)
- PAK4 (p21 (RAC1) activated kinase 4)
- PAK5 (p21 (RAC1) activated kinase 5)
- PATJ (PATJ crumbs cell polarity complex component)
- PDZD2 (PDZ domain containing 2)
- RAC1 (Rac family small GTPase 1)
- RAC2 (Rac family small GTPase 2)
- RAC3 (Rac family small GTPase 3)
- SGK3 (serum/glucocorticoid regulated kinase family member 3)
- SRC (SRC proto-oncogene, non-receptor tyrosine kinase)
- TRAP1 (TNF receptor associated protein 1)
- YES1 (YES proto-oncogene 1, Src family tyrosine kinase)
